Organism: Homo sapiens
Source: miEAA, miRWalk GO mature

microRNAs (14):
hsa-let-7e hsa-let-7e-5p hsa-miR-122-5p hsa-miR-130b-3p hsa-miR-148b-3p hsa-miR-17-5p hsa-miR-181a-5p hsa-miR-196a-5p hsa-miR-19b-3p hsa-miR-26b-5p hsa-miR-30a-5p hsa-miR-335-5p hsa-miR-34a-5p hsa-miR-877-5p

microRNA set: GO0070365 hepatocyte differentiation
